Term: ICD10:E710
Species: Homo sapiens
Database: DISEASES (Jensen lab), knowledge channel; confidence from 1 to 5

Genes annotated directly (5):
- BCKDHA (branched chain keto acid dehydrogenase E1 subunit alpha): confidence 5, MedlinePlus | confidence 4, UniProtKB-KW
- BCKDHB (branched chain keto acid dehydrogenase E1 subunit beta): confidence 5, MedlinePlus | confidence 4, UniProtKB-KW
- DBT (dihydrolipoamide branched chain transacylase E2): confidence 5, MedlinePlus | confidence 4, UniProtKB-KW
- DLD (dihydrolipoamide dehydrogenase): confidence 5, MedlinePlus
- PPM1K (protein phosphatase, Mg2+/Mn2+ dependent 1K): confidence 5, MedlinePlus
